Organism: Saccharomyces cerevisiae S288C
Source: Alliance of Genome Resources disease annotations
Evidence codes: IEA electronic annotation

Associated genes (1):
- MYO1 (myosin 1): implicated via orthology, IEA based on MYH3 (Hsa)

Disease: contractures, pterygia, and spondylocarpotarsal fusion syndrome 1B
A contractures, pterygia, and spondylocarpotarsal fusion syndrome that is characterized by contractures of proximal and distal joints, pterygia involving the neck, elbows, fingers, and/or knees, and variable vertebral, carpal, and tarsal fusions and that has material basis in compound heterozygous mutation in the MYH3 gene on chromosome 17p13.
Identifier: DOID:0081322
Synonyms: Autosomal recessive multiple pterygium syndrome; contractures, pterygia, and variable skeletal fusions syndrome 1B; CPSFS1B; CPSKF1B
Parent terms: is a autosomal recessive disease; is a contractures, pterygia, and spondylocarpotarsal fusion syndrome
